Gene list: TGBC11TKB
Species: Homo sapiens
Database: Harmonizome dataset CCLE Cell Line Gene Expression Profiles
Description: A immortal human stomach-derived cell line cell that has the characteristics: Japanese gastric cancer, lymph node metastated. (Cell Line Ontology, CLO_0050801)
Set type: cell line
Association: gene-cell line associations by differential expression of gene across cell lines
Measurement: gene expression by microarray

High expression (295):
SLC6A20, MS4A14, OSR1, LINC02905, GCC2, SIM2, GPD1L, BBS2, NUPR1, ACSL1, TMEM167A, IFNGR2, RPS6KC1, NAB1, OAS3, GATA4, GCNT4, SLCO1B3, SCD, RUNX2, PITPNB, CDH12, LIPF, ZNF236, ATP5F1B,
ACSS2, PPARG, MLXIPL, BLTP1, NR2C1, UST, CIAPIN1, REG1B, CD177, ETV7, CATSPER2, WDR59, SOX14, RSAD2, PFKM, IST1, TFCP2, ZCCHC14, GOLGA4, HOTTIP, OPLAH, SLC25A41, HSD17B12, AACSP1, CMTM4,
RBP3, IFI6, PLA2G3, OAS2, PPIP5K1, SLC23A3, ADIRF, BMP4, LRP6, PNPLA3, CABS1, CXCL3, FAM219B, KCNH8, LOC100505727, ODAM, LIMS1, SRSF8, RAB33B, HOXA13, AGAP11, TENT4B, ALDH1L1, TSEN2, HIBCH,
HOXA11-AS, ARHGDIG, FDFT1, FAM182B, HSDL2, COQ9, MBD6, HERC6, CMPK2, WSCD2, TEX12, SLC22A13, OLA1, SLC11A2, ONECUT3, ARHGAP12, FBXL14, LETMD1, OR51B2, SNTB2, EIF4A2, FLVCR1, PKM, PPP1CC, MGAT4B,
PDP2, RAVER2, GARNL3, SBNO1, FRAS1, CES3, ZMYND15, PIWIL1, ACMSD, DHDH, DIPK1C, PLA2G12A, ACSBG1, ZNF664, LDLR, MMAB, DQX1, MRPL2, REG1A, OR51B5, OAS1, ACAD10, TMT1A, HELZ2, SIAE,
ARHGAP5, MTCH2, UQCRC2, TUBE1, NOXO1, UTS2, CYP4V2, TUBBP5, FABP6, TNFSF9, DRD1, COX4I1, DAZAP2, SLC4A4, RDH11, AGL, SREBF1, AARS1, PARP9, SUGT1P3, EIF4G3, MRPL35, IFT38, XAF1, RANBP10,
IFI27, RAB5B, AMELX, RNF215, PCSK9, MBLAC2, NEAT1, HSD17B4, ST13, CREG2, PUS1, CCR9, MROH2A, GIPC2, LIPG, FBXO31, ACACA, LYG1, CCSER1, MS4A7, PIK3C2G, PTPN4, TSHZ2, PAFAH1B2, ZNF556,
GLS2, CCDC78, DCP1A, PGGHG, OASL, TMEM198B, CALCRL, URB1, GFPT1, NARS1, SACM1L, HOOK2, PGAP1, ZNF740, HS3ST5, CLOCK, GRSF1, SUOX, DGLUCY, ZNF276, NOL3, DDIT3, LONP2, HOXA11, ARHGEF12,
BRAP, ETNK1, UTS2B, GCN1, CBR4, BCL2L14, RIT2, ISG15, BATF2, SHFL, ZNF57, SRD5A1, LCN12, DUSP4, DDX60, SLITRK6, FOXRED1, SUDS3, CCN6, GPHN, HINT3, SULT1E1, NDUFA10, TBX3, CDKN1B,
EFNA3, CTNNB1, IRF9, CDNF, CCNT2, ZFAND1, ANGEL2, RBL2, HOXA6, ACRBP, RLIG1, IFITM1, SIRT4, TRIM25, KCTD5, NKD2, SDHD, CNNM1, MAN1A1, SCARNA2, DENND5B, ANO9, SPIRE2, ALPK1, SULT1C2,
FKBP4, SETD1B, VWA8, NT5DC1, ST3GAL4, PYM1, NOXA1, ANKHD1, SMCHD1, TTC22, LY6S-AS1, LOC100506314, PHETA2, LOC284600, MSX2, PIK3C2A, ADGRL1, MLLT6, ACTR6, CLDN18, CBX7, XDH, RNF213, SLC68A1, ZBTB7A,
NLRC5, OSBPL1A, HSDL1, SCAF11, PRPF39, ARHGAP32, AMFR, HDAC1, LGR6, FAR1, TMEM231, TRUB1, ALS2, AVIL, OXSM, DNAJA2, H1-0, PFKFB2, SLCO1B1, AHCTF1

Low expression (381):
APEX2, VCF2, MTMR9, EFHC1, ESD, FAM120C, CCDC167, SPACA9, KRABD4, FCHSD2, RFXAP, TMEM67, EID1, ACADM, MAPDA, MAGED2, MSANTD4, STARD3NL, UBE2Q2, IFT56, EXO5, TUT4, ZNF71, KLHL15, USP13,
C9orf40, MOB1B, AMZ2, HOMER1, PMM1, ZDHHC21, CSH2, KIAA1614, GBE1, AGA, SCMH1, FHL3, UBQLN2, SLC9A3-OT1, KIFAP3, PHGDH, RECQL, SMIM11, SPAG16, C6orf52, SNPH, MLH1, PJA1, ZSCAN26, FAM161A,
PRXL2A, TCEAL1, ZKSCAN4, AGK, TBC1D19, CACYBP, CCDC91, TLDC2, AMBP, LRRC19, NICN1, HDHD5, REM1, C2orf81, CBX5, ADCY3, LOC100505555, SLC23A2, PCDHA2, PRKD3, ALDH1B1, ZNF527, NT5C3B, CHST14, ORAI2,
SLC38A1, SGPP1, ZSCAN9, RRAGB, PSAT1, SLC35B3, NRM, ATRN, DCTN3, TUBB, CR1L, ZNF541, SENP7, FOXE1, TBX15, TCTN1, SMIM43, TFAP2B, ATP1B4, TMEM86A, BNIP3, BBS5, GAMT, ARHGEF9, GPX5,
DPF1, TMEM205, ARL6, ZNF512B, A4GNT, ARHGAP30, LINC00615, LOC100506797, FNBP1, TP53TG1, TMEM175, PRNP, BBS10, SEC31A, WASF1, SPIN4, HUS1B, SCOC, C1orf216, DHX16, IL17RA, EPM2AIP1, RBFOX1, SUSD4, PLA2G7,
TCEAL8, TRIB3, ELOVL5, FKBP5, CERCAM, NAT16, PEX5L-AS2, TACC1, RHOBTB3, GNPDA2, QKI, ATP6V0E2, SLC2A9, SIT1, PBDC1, CPLANE1, PLEKHG2, BARX1, LOC100506844, ZNF512, BTN2A2, PCTP, SVBP, PFN4, TBC1D7,
IAH1, INHA, TFPT, GC, REEP2, CREB3, ZNF140, CYP2A13, RAET1E, SLC36A4, TCEA2, NUDT1, TDP2, HTRA3, ALG10B, GGH, LDAH, CEP41, VAV2, TCERG1L, ABCF1, ZNF10, FYB1, MDC1, ZNF567,
WDR35, CRISP1, TMEM121B, CCDC15, CLSPN, TBKBP1, NICOL1, MIR497HG, ADPRH, LOC388780, CNPY4, MRPS33, PPP1R11, CROT, GFRA1, CYS1, MISO1, ABCC11, PCYT1B, TOGARAM1, MYO5A, TMEM196, RAB9BP1, PM20D2, TSGA10IP,
KCNQ2, MAPRE3, FGF1, MAGED1, LRRC10B, LINC00427, MAG, AGO4, TCL1B, SYCE1L, PECR, CCDC102A, SRPRB, PGLYRP3, MTCL2, COPS4, KRTAP4-4, LCMT2, MAP7D3, PKIG, GAP43, KIAA1586, CCDC33, CDX1, APH1B,
NAT14, CHST8, RNF115, SALL4, GPHB5, LOC100506122, RTL8A, FAM107A, TRAV6, ZNF260, ZDHHC15, L3MBTL3, FGA, IFT70A, XRRA1, DZANK1, IL10, RNF4, KIF1A, IMPACT, DRP2, SHISA6, AADAT, ZXDB, CMYA5,
CFAP74, UCN2, ZNF630, HACD1, FBXO43, FABP2, OR2L2, CCDC107, LINC01023, SYTL5, ERLN, QSER1, ZBTB47, LMO2, ZNF254, HLTF, TMIGD2, JMY, VIPR2, TTN, MPP2, OSBP2, WNT3, KIF25-AS1, KLHL3,
TRAV27, NSMCE2, UHMK1, TBX4, DDN, BTN3A1, NEDD4, CCNJL, SEC14L3, NLGN2, DENND5A, LINC00313, RTL5, PAMR1, PCDHA10, GDF11, TRAV12-2, NCR3, LIMD2, PGBD1, NXPE3, GTPBP8, GTF2H4, FNDC10, HTR5A,
TMEM14B, TOMM5, TBCEL, SPHK2, ZMAT5, ZC2HC1A, RDX, DSC3, DNMT3A, HSPA4L, IFTAP, MRM3, EPN1, ORM1, LAMA4, PPP2R3C, FABP1, LILRB3, SIRPB1, GLP1R, FADS1, PLGRKT, CIDEC, C19orf12, TSPAN3,
PCGEM1, P4HA3, GNAO1, HDHD5-AS1, CDC27, GLRA1, ZNF571, WDFY4, CDH10, CCL19, ESYT3, BEND5, IGLV3-10, CCDC70, CPPED1, CD8B, CSRP2, MAP1LC3C, HCN2, TMEM255B, ZNF528, LOC441025, FBXO40, SRRD, LURAP1,
TCP11L1, CD226, TOP6BL, C1QTNF2, MRPS18C, HMCN1, ZBTB32, ZNF618, KLHL41, ZSCAN20, TRIM39, MYLK2, SNRNP27, IRF4, LYRM4, ALKBH3, GIPC3, YBX2, MRPL24, RAB39A, NGFR, RAD51C, KLHL5, LOC374443, NKX2-3,
SYS1, EFNB3, SLC29A4, PRKACB, ACOX3, TUBA1A
